Gene list: MP_LEFT_SIDED_ISOMERISM
Species: Mus musculus
Database: MSigDB 2026.2.Mm, Mammalian Phenotype Ontology
Description: anomaly in the asymmetry of the visceral paired organs (e.g. lungs) such that organs on the left and right side have the morphology normally seen on the left side of the body; this may also be associated with the presence of multiple spleens
Exact source: MP:0000542

Members (33):
Ap1b1 Atmin B9d2 Ccdc39 Ccdc40 Cep290 Cfap53 Cfc1 Dand5 Daw1 Dnaaf3 Dnah11 Dnah5 Dnai1 Drc1 Dynll1 H13 Hhip Ift140 Ift25 Invs Lama5 Lefty1 Lefty2 Mgrn1
Mks1 Mns1 Pcsk6 Pierce1 Pkd2 Rpgrip1l Tbc1d32 Zic3
